Gene set: hsa-miR-3607-3p
Species: Homo sapiens
Database: Harmonizome dataset TargetScan Predicted Conserved microRNA Targets
Link: http://www.targetscan.org/cgi-bin/targetscan/vert_70/targetscan.cgi?mirg=hsa-miR-3607-3p
Set type: microRNA
Association: target gene-microRNA associations predicted using conserved miRNA seed sequences
Measurement: association by computational motif search

Genes (728):
NDRG3, NRP1, EPHA3, ZNF684, GAS6, COTL1, CHN1, RIPOR1, PLAGL2, ERICH3, TOMM40, SETD9, SENP5, OVOL2, UBXN2B, P2RY10, MICU3, EPB41L5, CEP85L, FRG1, MAGI2, DENND11, EDNRA, NOTCH1, NR2F2,
HDGFL3, TRIM71, GPBP1L1, SGCB, SLC44A3, RAI14, HNRNPA3, MIGA1, STX2, LYZ, MMD, TMX3, KCNK10, ADRA2A, ESCO1, RIC8B, LMBR1, BCKDHB, TMEM108, DSCR4, PTPRD, FNDC3B, BTF3L4, METTL4, ZNF281,
ATP8B1, PHF12, CALB2, ACTL7B, CLMB, ARHGAP24, ATXN7L1, SLC71A2, MOSPD1, CDH11, PDIA4, CECR2, BSDC1, LANCL2, ATMIN, CEBPD, PCGF6, UPP2, NDC1, DCAF6, HDHD2, AMPH, LRRTM1, LRP8, KAT7,
UNKL, LCOR, RPE65, TMEM248, VPS54, CSMD3, PDE5A, E2F4, ERLIN1, DBF4, AGO4, PDZD7, NOL4L, PRKCB, PIP5KL1, BBS5, UNC5C, PABPC4L, KLRG1, TRAPPC3, CTHRC1, MFSD11, TAF12, LRIG1, PFN2,
NR6A1, ZMYND11, COG2, AQP11, SEL1L3, ZNF395, MSANTD3-TMEFF1, SCN1B, XPO7, SLC4A4, TUT4, FSTL4, MINPP1, LCORL, TMEFF1, TRIQK, SLC38A1, FGF5, YTHDF2, DSC2, SLC25A53, DKK2, ZKSCAN8, SIRT1, CHD9,
EVI5, SAMTOR, NIPBL, CKAP4, ARHGEF10, HSPE1-MOB4, LOC253044, NRG1, BOD1L1, PHC3, SEC24D, MYH9, GDF6, SOSTDC1, ARSJ, MOB4, CLDN10, FMNL2, CUL5, AK3, KXD1, SEC62, ZHX1, SLC71A1, ANK3,
IGSF9, DPP8, ADCY3, ALKBH5, IRS2, CPEB3, SYNJ2, EZR, TAOK3, UCP3, SDCBP, SLC30A4, CALU, GMFB, YOD1, PI4K2B, N4BP2, PGP, RND3, ANO4, GPATCH2L, GPD1L, MREG, NBR1, DLX5,
GJB1, PELI2, CFAP44, DHX15, NAGPA, FOXN3, KDM3A, GABPB1, RAB7A, PRPF40A, SLC6A6, NPAT, FOXF2, TFB1M, SPRED3, PURB, ABAT, NECAB1, GABRA1, SNCA, KANSL1, C2orf68, IRAG1, OSR1, RBM12,
PLS3, FXR1, MZT1, TAFA5, H1-0, STYX, WDR82, TRA2B, PEG10, TAF4B, USP15, NAA15, SEC24A, RALGPS2, HSPB8, ZNF697, PBRM1, BRINP3, ABCC5, TTLL3, SH2B3, C1orf21, GNA12, REV1, CDH2,
SAR1B, IER5, MRE11, HTR1F, CCDC6, BRWD1, NPY1R, LIMCH1, HUNK, ENDOD1, CNN3, C11orf58, BAZ1A, TENT5A, VSTM4, MCL1, ARHGEF3, PLXNC1, SLC38A2, INTS13, TOMM70, MARCHF6, TMEM184A, TM4SF1, LATS1,
SLC60A2, ZFP36L1, ZMYND8, PSTPIP2, CCDC71L, ZPBP2, MDGA2, NOD2, FHL1, PDE7A, ITGB3, PAFAH1B1, AKAP5, VAMP3, WFS1, ST8SIA4, PPFIA2, IPO7, MAST3, EDEM3, EN2, FZD3, PCDH20, RASAL2, ZNF200,
HEXIM1, BNC2, ZNF148, LGSN, TMEM121, MIER1, SIRAL1, ERRFI1, NAA25, RNF170, SETD1B, XPNPEP2, INTS6, PSMD9, PDE3A, ZBTB7B, GALNT3, GRM3, GNL1, NKTR, SLIT1, SSH2, SOAT1, SCNM1, TMEM41A,
IQCJ, TNFAIP8L2-SCNM1, ZC3H12C, FUT9, TIMP3, ST13, AP3M1, TRAPPC8, SCN9A, NPNT, CACNA2D2, DESI2, NR3C1, BSN, BASP1, PPFIA1, FGF9, IDH1, PCGF3, NWD2, PIM2, SLC25A26, PCNX1, HOMER1, STIM2,
ANKRD50, ERO1A, SPAST, LRRC32, SCN3A, PPP1R12A, PIK3R1, PPP2R5E, NOVA1, DGKG, PARVA, AFAP1L2, SCN1A, CALML4, CD47, B3GNT1, EFHC1, SRGAP1, NRG2, SLC41A1, NFATC3, TLCD3B, TOP1, DNAJC16, PBX1,
ILF3, PTBP3, OLA1, FOXA1, BRWD3, ELAPOR2, PTPN21, TSLP, TWF1, PCSK1, GRIA2, STK4, RNF44, LMLN, ZNF654, PRRC2C, JAG2, UNC5D, TENM1, ZBTB44, KATNBL1, PLXNA2, RASSF8, SS18, YWHAG,
RRN3, GIGYF1, UBE2V2, TIAM1, CUL3, TMEM161B, PPID, NLGN3, CBL, MEX3D, TXLNG, SLC30A9, B3GNT5, DLG2, COG5, NKX2-2, SEPTIN7, UBN1, ULK2, MARK3, INTS2, ABL2, CD2AP, CSRNP3, RFFL,
EIF4E, N4BP1, NID1, NRIP1, RDH10, TNRC6A, RNF2, ZNF711, PELI1, EIF4G2, CDH13, IQSEC2, RANBP9, FLT3LG, ARID1A, RHOBTB1, CELSR3, MAP2K4, AEBP2, SLC30A8, FAM43A, TANK, NETO1, WDR5, ATAD2B,
IGDCC4, FHIP2A, GRK3, SLC25A22, UBE2D1, LIN7C, KIAA1217, MYL12A, PDZD2, HERC3, SSX2IP, KLF3, SIRT5, RNMT, AVEN, SLC9A4, FOXO1, ELAVL2, MGMT, ZNF704, SCYL3, NFX1, SCN2A, RGL1, BCOR,
MFSD6, CCDC120, CTPS1, CLIP3, GXYLT1, PSMB2, ARID4B, AHCY, NUAK1, TCF7, IGF2R, SOS1, UBR5, NUDT11, FCRL4, FBRSL1, TEAD1, SHOC2, NEXMIF, FOXO3, SEZ6L, ARID4A, SLC39A14, ATRNL1, FOXK1,
CEP44, MED13, CSNK1G1, SLC22A23, CEP41, C6orf89, AP3D1, CBX1, MIDN, RELL1, MYCL, SERTAD2, LYST, ANKRD28, DYNLT5, DNMT3A, DSC3, SHANK3, CTNND2, MARK1, NALF1, COL4A3, CHD5, CLCC1, TNKS,
CHST15, GOSR2, PPARGC1A, ZDHHC15, CARF, DGKZ, PCDH10, ITGB8, GK, ZNF382, TOX, NCOR2, CPEB2, MRPS25, SGIP1, C10orf105, SMARCD2, EDA, CDC7, DCC, PLEKHA7, SLC29A2, EPB41L4B, ARK2C, ATG5,
DDIT4, KLLN, GNG12, CHD7, VANGL1, PRRT2, RAP2B, NWD1, PHF24, PTPN20, NCOA3, PPFIBP1, PPM1E, MIER3, MARCHF4, ZNF618, ZNF445, JDP2, EFR3A, HNRNPC, MAP3K1, MYBL2, ADAM12, TMEM86A, EML4,
ASAP1, TMEM94, DAGLA, CELF3, RRM2B, SLC2A12, BICRAL, RABL6, DPY19L3, CHFR, NEO1, PLAC4, GLUL, VAV3, NCOR1, HOXA11, UTP14C, FBXO34, ZNRF1, ZDHHC20, CREBZF, MAF, C1GALT1, MIDEAS, FOXJ3,
QKI, GRAMD4, NEDD4, PPP3CA, ZNF652, TBL1X, RCOR1, NEURL1B, INO80D, NMT2, RTN4R, KHNYN, TNXB, DPYSL2, GALNT6, PIRT, PPTC7, UBN2, LPGAT1, PLAG1, FBXL20, SNX27, GZF1, EREG, POU2F1,
PJA2, FBRS, GARRE1, ZNF770, PIK3R2, ZNF507, GLI2, NR3C2, MNT, TET3, PREPL, TAB3, OAZ2, AFF3, DOLPP1, SNX6, DENND5B, AMER1, B3GAT1, GNAI2, SARM1, PEG3, CUX1, CRKL, NALF2,
ZNF516, LDLRAP1, PDE4D, EFNA3, ATG7, PPP1R18, LMAN1, EDC3, KCTD10, CPEB4, MAP1B, EPHB2, FOXP4, KCTD7, CTTNBP2NL, MID1, AGPAT5, ACTR1A, EGR3, CILK1, CCNT2, ADAM11, SH3PXD2A, KMT2A, SPRY3,
TAP2, SLC36A1, KIAA0040, KIF1B, PLCB3, ABHD5, ZDHHC17, ONECUT2, NF1, GDNF, PITX1, SV2B, DSEL, BCL11B, ALG9, USP46, UBE2J1, WIPF3, NFAT5, TRPM7, ORC4, KDM6B, SBF1, MLXIP, MRTFB,
GRIP2, MAP3K2, MYOZ3, NFATC4, KLF12, FLVCR1, SNX18, MYO5A, BEND3, DCTN5, KLF8, CORO2A, MICAL3, YIPF6, SOBP, SLC4A7, SCAI, RAPH1, LRRC55, ILDR2, PHETA1, MDGA1, PTAR1, ADAMTS5, LIN28B,
FOXK2, MPZL1, ANKRD52, ZEB2, FAM124A, HIPK1, STK35, C5orf24, WNK3, ATP11A, BCL11A, BMPR2, SYT2, SLC30A7, NUFIP2, KCNA6, TMEM245, PALM2AKAP2, SLC7A11, RBSN, LRRC58, FBXW2, MECP2, EPM2AIP1, NAV1,
RAB14, BCL2L15, CLMN
